canonical Wnt signaling pathway involved in midbrain dopaminergic neuron differentiation (GO:1904954)
Mus musculus, miEAA, GO Annotations indirect mature

microRNAs (10):
mmu-miR-146a-5p, mmu-miR-98-5p, mmu-miR-1941-3p, mmu-miR-344e-3p, mmu-miR-369-3p, mmu-miR-374b-5p, mmu-miR-19b-3p, mmu-miR-344d-3p, mmu-miR-410-3p, mmu-miR-148a-3p
